# Myeloid dendritic cell, Thymus

Organism: Homo sapiens
Source: CellMarker 2.0
Tissue: Thymus
Condition: normal

Marker genes (1):
- ITGAX (integrin subunit alpha X): experiment (PMID 24084687)

Cell Ontology: CL:0000782
Papers: Isolation of myeloid dendritic cells and epithelial cells from human thymus. Journal of visualized experiments : JoVE 2013 (PMID 24084687)
